Gene list: bounding membrane of organelle
Species: Homo sapiens
Database: Harmonizome dataset COMPARTMENTS Curated Protein Localization Evidence Scores
Description: The lipid bilayer that forms the outer-most layer of an organelle. (Gene Ontology, GO_0098588)
Set type: cellular component
Association: protein-cellular component associations by integrating evidence from manual literature curation
Measurement: association by literature curation

Genes (1600):
HLA-DRB4, HLA-DRA, HLA-DRB3, HLA-DRB1, HLA-DRB5, HLA-DQB1, HLA-DQB3, HLA-DQA1, HLA-DPA1, HLA-DPB1, SYT1, TMED2, TICAM2, CD74, HLA-DQB2, HLA-DQA2, AP1S1, AP2A1, VAMP2, HLA-B, HLA-A, HLA-G, HLA-F, HLA-C, HLA-E,
AP1G2, LAMP2, B2M, MARCHF1, TMEM165, TMED7, SPPL2B, AFTPH, RASSF9, ATG9A, NCALD, RILP, SPPL2A, TYRP1, CD63, RAB3A, CLTA, CLTC, TLR3, LMAN1, AP1M2, AP1M1, AP1B1, AP2M1, SLC17A5,
OCA2, TMEM59, SREBF2, SREBF1, SLC11A1, APOB, RAB8B, SYNRG, VAMP8, SEC13, CD207, FCGR1BP, FCGR1A, WIPI1, TLR7, TLR8, TLR9, ATP6V0A2, SEC31A, SEC24D, SEC24C, TCIRG1, ATP6V0A4, ATP6V0C, ATP6V0D1,
VAMP7, DNAJC5, ICA1, AP1G1, SLC18A1, LAMP1, PSEN1, TMEM163, SLC17A7, STARD3NL, VTI1B, SLC29A3, LDLR, NDFIP2, SAR1B, HLA-DMA, VPS39, CLN3, COPB1, COPB2, SH3GL2, CLCN3, SEC24A, SEC24B, PMEL,
COPZ1, COPZ2, COPG2, MCOLN1, AP2S1, MARCHF8, VPS18, VPS11, DIPK2A, IFITM3, CLIP3, VMA21, SCYL1, PI4K2A, SLC9A6, STARD3, ARL8B, ARL8A, LAMTOR1, LAMTOR2, VPS33B, SCAMP5, SCAMP1, TMEM106B, RAB27B,
VAC14, DTNBP1, STX17, PI4KB, SLC18A2, UBA52, DAB2, DMBT1, LAMP5, RAB7A, PIKFYVE, SEC23A, EHD1, RNF13, CYB561A3, MYO6, SLC11A2, RAB27A, ATP6V0B, ATP6V0D2, FIG4, ITPR1, SLC18A3, ARCN1, AP2B1,
TMED3, SLC32A1, AP2A2, ROR2, FZD2, FZD4, FZD5, AP1S2, AP1S3, LAMP3, ANXA2, ANXA6, GNB1, WNT5A, SGIP1, COPG1, COPA, COPE, SPPL3, ERGIC2, SYT4, SYP, GPR143, GPHRB, GPHRA,
TPCN1, ABCB9, HLA-DOA, HLA-DOB, TECPR1, TMBIM1, TMED1, ITM2B, FIS1, SYN3, MGST1, PMEPA1, SLC27A2, MAVS, SURF4, GOLIM4, ZFYVE27, TPCN2, CD68, RAB21, PSENEN, GABRA2, AP3D1, PEX16, MARCHF9,
MICALL1, HMGCR, CD1D, CD1B, EGFR, PITPNM1, AMPH, SCAMP2, YIPF5, APH1A, ANKFY1, PLD1, ATP6V0A1, ECE1, USO1, RAB8A, GAD2, ATP2A1, ATP2A2, CLCN6, CLCN5, RAB2A, PML, SCARB1, GJA1,
CLTB, SLC9A7, GABARAPL2, PNPLA8, SELP, CAV1, MTOR, RHO, ASPH, PGAM5, DMPK, SLC17A6, CASQ2, SLC17A8, CLTCL1, LLGL1, TRIM23, JPH2, JPH3, JPH1, JPH4, ABCD4, ARRB1, BCAP31, CD36,
RYR2, GAD1, TMEM79, WLS, RYR1, ATP6V0E1, ATP6V0E2, ITPR2, ITPR3, HSPA8, ACSL1, SEMA4C, MCFD2, OTOF, TMED10, TRDN, SLC36A1, ART1, SIDT2, LNPEP, NPC1, GGA1, HGSNAT, NAT8, SLC35F6,
WDR11, PLOD3, AGPS, FUT2, PEX11G, HACE1, EPHA4, LRP2, PLEKHF2, GDAP2, KIF16B, CEMIP, COL6A1, P2RX4, VPS53, SERPINA5, RASGRP1, RAB5C, ATP6V1E1, HSD17B4, SSR4, SLC12A4, MFSD12, ATAD1, EEA1,
ST6GAL1, WDR41, TMEM67, VPS52, DNAJC13, AP3M1, PXMP4, MPV17L, GRB14, ASAP2, RSAD2, GNA11, SPG11, JMJD7, APPL1, SIGMAR1, STK11IP, PLA2G4B, HIP1, CTNS, B4GALT1, B4GALT3, B4GALT2, B4GALT5, B4GALT4,
B4GALT7, CSPG5, RUFY1, GNPAT, TBC1D20, RBSN, PLOD2, PLOD1, FUT7, FUT6, FUT5, FUT4, FUT3, FUT1, PEX11A, PEX11B, LDLRAD4, RHBDF1, UBIAD1, ABCD1, ABCD3, ABCD2, SLC66A1, ATP6V1C2, ATP6V1C1,
VPS37A, ANXA3, M6PR, VPS35, GNB4, GNB2, CLN5, ANPEP, PGAP6, EPS15, CREB3, GALNT1, SPARC, RHOB, NCS1, GRM6, DHRS4, TOMM20, FLOT1, MEAK7, EPHB1, WHAMM, GABARAP, ABCA7, ABCA2,
MAP2K2, SNF8, SPHK2, CLCN7, TTC1, ZFYVE26, ZFYVE28, YIF1A, GNAQ, SLC44A2, NAPG, STX7, SPNS1, GBA1, RDH14, KIAA0319, SLC26A11, MITD1, GPLD1, SLC39A7, TMEM63A, JMJD7-PLA2G4B, LITAF, SNX3, SNX1,
SNX6, SNX5, SNX4, SNX8, NEU1, SLC30A2, SLC15A3, PEX19, PEX10, PEX13, PEX14, RAP2B, RAP2A, MARCHF5, TMEM175, CLSTN2, ATG14, SCARB2, RPTOR, RTN3, RAB14, LMAN2L, GAA, EHD4, EHD3,
EHD2, TSG101, ENPEP, ATP11C, ATP11B, ATP11A, ZFYVE9, IMPDH2, MYL11, MYO7A, ATP6V1D, ATP6V1A, ATP6V1H, CYB5R3, ABCC4, GOLGA2, GOLGA3, ENPP1, NDRG1, CISD2, SRI, LTC4S, ATP6V1B2, NCSTN, AHNAK,
VPS41, VPS4B, ZDHHC17, ATP13A2, RMC1, IL15RA, PEX1, PEX3, PEX2, PEX5, PEX6, GNAI3, GNAI1, RRAGA, RRAGB, MAP1LC3A, MAP1LC3B, SLC25A17, SNX27, ARAP1, DHCR24, DAO, ARF6, RAB11FIP3, RAB11FIP2,
RAB11FIP1, RAB11FIP4, PEX12, FAR1, WASHC2C, ACP2, ACP3, DEPDC5, SCYL2, B4GALT6, NSF, CFTR, CNOT1, EGF, CLSTN3, ST3GAL3, ST3GAL1, ST3GAL4, CP, AP3B1, PACSIN2, RNF185, ATP6V1G1, LAMTOR4, LAMTOR5,
LAMTOR3, GPSM1, MLANA, VPS33A, ABO, MFSD8, TMEM192, MIOS, VASN, TAPBP, ABCC10, HIP1R, SLC2A8, DPP4, RIC3, ACER3, VPS16, HPS6, HPSE, ATP7B, PLEKHF1, SYPL1, SYPL2, CAV2, DCSTAMP,
RAB26, ATF6, VAMP1, SEC61B, SLC30A6, HSD3B1, HSD3B2, STING1, AKAP6, FURIN, DHCR7, CYB5A, SRPRA, SYNPR, KIF13A, ITGA2B, VMP1, PECR, HLA-DMB, CASQ1, DAGLB, NOTCH4, NOTCH1, NOTCH2, NOTCH3,
BLOC1S1, OSTM1, PROS1, ITGB3, EXT2, EXT1, CHERP, CUZD1, PREB, ADAM8, PSAP, GOLPH3L, UNC93B1, PITPNB, ZP3, CYBB, CYBA, ANXA8L1, UBB, UBC, NOS3, EPN2, CD8B, AGPAT5, ANXA8,
ZFYVE16, ATP2A3, SYNDIG1, LMBRD1, STX8, NECAP2, GNAT1, GUCY2D, GUCY2F, BSG, CA4, CAT, PGAP2, SLC30A5, SLC15A4, RAP2C, RAB12, RAB17, EQTN, OSBPL1A, CD9, RYR3, DNM2, SACM1L, SLC33A1,
SRP9P1, ZDHHC13, ARFGAP1, MTMR4, SLC9A9, TMEM38A, TMEM38B, IRAG1, SRP9, RPS27A, RPN2, ACSL4, PI4KA, BCL2, SSR3, CYP2E1, BAX, ACSL6, ACSL5, CSGALNACT2, CSGALNACT1, FKBP1B, CHPF, PEX5L, CHSY3,
CHSY1, TEKT3, DRD2, SV2A, CACFD1, FUT8, PSEN2, HRG, ABCA3, SCAP, SYNGR1, SLC30A3, SEC23B, RETSAT, VPS45, CHPF2, PLD4, STX1A, OPA1, CHST2, CHST5, CHST4, B3GAT2, B3GAT1, C19orf12,
CHMP7, ENTPD6, MPDU1, GCNT2, EBP, SEC61A1, TAP1, TAP2, SLC17A3, STS, SMPD3, MCL1, PCSK7, VPS28, ATP7A, ZW10, AHRR, SPATA18, RAB6A, RAB6B, SPART, ALG3, RTN1, POMT1, ALDH3A2,
RFFL, CYP2D6, ATP10B, EMD, USP19, TMTC2, B4GALNT1, CHST12, PLD6, SCNN1A, ATF6B, ARL3, ARL6, CYP3A5, MAOB, MAOA, RCE1, ABCB6, GOLGB1, STIM1, ANTXR2, HK2, HK1, SAMD8, GDAP1,
FDFT1, AADAC, PCM1, RMDN3, CHKB, SLC35C1, CHMP1A, ENTPD4, ENTPD2, SGPL1, NUS1, PSKH1, SSR1, SSR2, HM13, DPM3, DPM2, CKAP4, BCL2L1, OS9, RINT1, PINK1, RPS6KB1, LARGE1, CALHM1,
HPN, MIEF1, MIEF2, WDR44, VPS25, CYP1A1, CYP1A2, CYP2A6, RHOT1, RHOT2, PTGIS, ESYT1, ESYT2, ESYT3, CYP2C18, BSCL2, ULK2, ULK1, TESPA1, ATP2C1, MAN1A1, MAN1A2, RAP1GAP, STT3B, STT3A,
CYP2R1, CYP8B1, ANKLE2, ARHGAP21, SLA2, RND3, MOGS, SPTBN5, CABP7, CABP1, CCDC6, APPL2, CYP46A1, MIA3, UGT3A1, ARFGEF1, ARFGEF2, PDCD10, VAPB, DMTN, QSOX1, CANX, CYP2B6, AMFR, FUNDC1,
SLC27A5, SLC27A4, ALOX5AP, SLC24A5, LST1, USP17L2, MGAT1, MGAT2, MGAT3, MGAT5, GNPTAB, USP30, MSTO1, CYP2C19, TMX1, CYP2J2, APOL2, XYLT1, TRPM8, MAPK8IP1, SEC31B, SQLE, SPTLC2, SPTLC3, SPTLC1,
CYP7B1, AGPAT3, GPAT3, CYP3A43, TOMM5, VPS37D, VPS37C, VPS37B, ALG10, HRAS, SGMS2, SGMS1, SNX17, SNX16, SNX10, SNX18, ORMDL3, ORMDL1, PLCE1, RASGRF2, GK, DHRS9, CYP4B1, CTDNEP1, VKORC1L1,
EMC9, EMC8, EMC3, EMC2, EMC1, EMC7, EMC6, EMC4, C6orf89, STEAP2, STEAP4, SPTSSA, SPTSSB, DERL1, DERL2, DERL3, GORASP2, CYP7A1, SPPL2C, MRC1, PTGS2, PTGS1, TTC8, CYP26A1, HSP90B1,
SLC37A4, B3GNT1, GNAS, GPAA1, RNF5, LGR5, INSIG1, DDOST, MX1, ERLIN1, ERLIN2, HEPACAM2, GCC2, G6PC1, ERP44, VPS26A, SLC28A3, PARP16, YKT6, TOR1A, B3GALNT1, ATF2, PLPP3, B3GALT4, HERPUD1,
SDCBP, RET, TRAM1, VRK2, PGAP3, SNX2, EIF5A, LRPPRC, HSD3B7, KTN1, CALN1, RNF43, AIFM2, HADHB, LRRC59, MARCHF6, CPT1C, TMF1, CYP4A11, UMOD, TREX1, MFF, ERN1, EMC10, CASP4,
NCF4, DEGS1, RTN4, RTN2, WFS1, DGAT2L6, RAB10, SLC35G1, MYRF, SCOC, OSBP, SYBU, TRIM13, DPAGT1, SLC16A11, SPINK5, CYP2A13, CD1E, CD1C, CD1A, A4GALT, ZFYVE1, BNIP1, BNIP3, SLC6A4,
NECAB3, SARAF, KDELR2, KDELR3, NR3C2, NAA60, WIPI2, ATP6V1F, TGOLN2, GOLGA4, DNM1L, HMGCLL1, EIF2AK3, PIGA, PIGB, PIGK, PIGS, PIGT, PIGU, PIGV, PIGY, ATG2A, BAD, ERBB2, SELENOS,
SLC35D1, UBAP1, APC2, TNFRSF1A, BBS9, BBS1, BBS2, BBS7, RAB11FIP5, CLGN, MMGT1, DOLK, CYP3A7, CYP3A4, SGK1, VAT1, RER1, MUL1, TOMM34, RABEPK, RB1CC1, UBXN8, PLPP7, MYOC, STK26,
STK24, POR, ST3GAL5, HID1, ARFIP1, SLC35A1, SLC35A2, SOAT2, TOR1AIP2, SDR16C5, DDX3X, INSIG2, CYP39A1, RAB36, RAB31, RPN1, CYP4F2, VDAC3, ATG5, TMPRSS3, ANO5, CYP2C9, CYP2C8, NOMO2, FMO2,
FMO3, FMO1, FMO4, FMO5, STX16, ELOVL4, ELOVL1, TECR, PLN, HTRA2, SPCS1, ACER2, PLEKHA8, SEC63, CYP21A2, MAN1C1, YIPF3, USP8, GBP2, GBP1, LNPK, SELENOK, CHST9, CHST1, CHST3,
CHST7, CHST6, MAGT1, B3GAT3, GCNT4, GCNT1, GCNT3, LPCAT4, LPCAT2, LPCAT3, LPCAT1, SRD5A3, SRD5A2, SRD5A1, GJC1, CHMP4A, CHMP4B, IFT88, SYT2, MARCO, SMPD4, PCSK4, OPN1MW, OPTN, ACACB,
PLA2G2A, GLIPR2, NAPEPLD, ALG8, ALG2, ALG1, ALG6, ALG5, POC1B, CALR, LRAT, BCL2L11, HSD11B1, CDIPT, MTX2, PDGFC, TPTE2, RHBDD1, B4GALNT4, B4GALNT3, HS6ST1, HS6ST2, CHST11, CHST13, CHST15,
CHST14, PLD2, GRIA4, AMN, TH, TF, ARL13B, LY96, PMAIP1, MSR1, PTDSS1, PTDSS2, LRRK2, KDSR, DENND1A, DSE, SCARF1, CYP26B1, ZDHHC21, RAB5A, GLG1, NOSIP, HSD17B2, HSD17B3, HSD17B7,
DPM1, SC5D, CAMK2D, CAMK2G, CAMK2A, CAMK2B, PCYT2, AQP6, AQP2, GRK1, IRAG2, SYNE4, UBQLN4, HSD17B12, DHDDS, TOMM40, TM7SF2, ATP2C2, CERS6, CERS4, CERS5, CERS2, CERS3, CERS1, EXTL3,
MAN2A2, MAN2A1, PKD2, ACOX1, GAL3ST1, INSR, HS3ST3A1, MBOAT2, MBOAT7, MBOAT4, STAB1, STAB2, HS3ST6, HS3ST5, HS3ST2, SVIP, TTYH1, MANEA, TBK1, CPE, GRIA3, PLA2G4C, PLA2G4A, CYP19A1, HMOX1,
HMOX2, ALG9, SEC22A, MGST2, MGST3, LSS, VAPA, DHRS7C, GPAM, KMO, PICK1, PTGDS, TYRO3, SUN1, SEC11A, SEC11C, PCYT1A, PCYT1B, FADS1, FADS2, FITM2, GXYLT1, RHBDF2, ATL1, HS3ST3B1,
CLCA1, CYP2W1, BNIP3L, GALNT14, GALNT15, GALNT12, GALNT13, GALNT10, GALNT11, SLC51A, NCAM1, TICAM1, ARL6IP1, MAPK8IP3, PDGFA, PDGFB, PDGFD, DGAT1, DGAT2, DSEL, MFN2, GPAT4, AGPAT4, AGPAT2, AGPAT1,
DLG4, TOMM7, DNAJB9, TBXAS1, ANXA7, FAF1, FAF2, OPN1SW, ALG12, ALG13, ALG14, OPN1LW, RP9, ACAP2, GALNT8, GALNT9, GALNT5, GALNT6, GALNT7, GALNT2, GALNT3, CACNG8, CACNG3, MAP4K2, RDH10,
IFI27, G6PC3, G6PC2, TRAF6, TMEM184A, DHRS3, HRC, VKORC1, CYP17A1, MAP3K7, ST8SIA6, ST8SIA4, ST8SIA2, NLRX1, SRPRB, TOMM22, FLOT2, EXOC3, STEAP3, GPAT2, ABCA4, CHPT1, GORASP1, SPACA1, UGCG,
CYP27B1, VCP, CLCN4, MYO1B, LPGAT1, MMP24, B3GNT4, B3GNT5, B3GNT6, B3GNT7, B3GNT3, B3GNT8, ATG16L1, PEX26, NMNAT2, LGR6, SLC35B3, SLC35B2, SLC35B4, TUSC3, NECAP1, PLP2, MDM2, CUBN, PIGP,
BET1, RDH11, MGARP, MBTPS2, MBTPS1, GNAT2, B3GALT6, SAMM50, CYP1B1, CYP4F12, CYP4F11, MYD88, TOMM70, CEPT1, MOAP1, VAMP3, VAMP4, GOSR2, SELENOI, PGAP1, C1GALT1C1, GRIA2, GRIA1, MLEC, SLC30A8,
SLC30A7, RAF1, CYP2U1, OPN1MW2, GJB1, EDEM2, EDEM3, EDEM1, ATG12, CPT1A, SGPP2, SGPP1, UST, GBF1, CASP8, DOLPP1, HYAL2, DEGS2, BLZF1, IRAK2, IRAK1, IRAK4, ZDHHC2, ZDHHC9, RAB1A,
NDST1, NDST2, UGT1A9, UGT1A4, UGT1A6, UGT1A7, UGT1A1, PDIA6, PDIA5, CD163, PTGES, CD14, IKBKE, MTDH, LCLAT1, BMF, PEMT, SERP1, COLEC12, SEPTIN2, RAE1, PDE6B, PDE6A, PDE6G, BBC3,
MALL, CD4, GOLGA7, LAPTM5, GGCX, PLAUR, PIGC, PIGF, PIGG, PIGH, PIGL, PIGM, PIGN, PIGO, PIGQ, PIGW, PIGX, DNAJC3, GOSR1, GUCA1A, GUCA1C, GUCA1B, CYP26C1, ST8SIA3, IZUMO1,
SLC35D2, RAB11B, IRF7, TEX101, BID, RAB15, WASL, CYP2F1, BBS4, ARF3, ARF1, CD46, NSDHL, CERT1, TMEM231, TAB3, TAB2, TAB1, LRIT1, TMEM17, TLR4, UBXN7, UBXN1, SYVN1, GHRHR,
TSPO, SLC9A8, MSMO1, COG2, CDS1, CACNG2, CACNG4, ST3GAL2, ST3GAL6, PPM1L, CYP2S1, CD320, TRIP11, MGLL, PNPLA3, PNPLA2, DAD1, SLC35A3, SOAT1, PROM1, COASY, MVB12B, MVB12A, OSTC, HS2ST1,
REP15, RAB35, HSPA5, PPP2R2B, TMEM190, RDH5, CYP4F8, NOSTRIN, CYP4F3, CYP51A1, VDAC2, VDAC1, DECR2, LPIN2, LPIN3, LPIN1, STX10, ELOVL6, ELOVL7, ELOVL5, ELOVL2, ELOVL3, KCNQ1, SPCS2, SPCS3,
ACER1, MGAT4A, MGAT4C, MGAT4B, ZG16, C1GALT1, ST6GALNAC4, ST6GALNAC2, GNGT1, BCL2A1, MTARC1, MTARC2, FKBP14, FKBP10, FKBP11, FKBP1A, BOK, SHANK3, SHANK2, SPATA19, KLHL12, MYO19, BCL2L10, PGR, MTX1,
ST20, SH3GLB1, TTC9B, BCL2L2, TMED9, SERINC1, LETMD1, SNN, FITM1, TOMM40L, MFN1, CASK, SLC39A13, MTX3, SLC44A1, BRI3BP, STX6, GIMAP5, CDC42, MLXIP, DOP1B, CISD1, AKAP1, ATP6V1B1, GK3,
CUL3, GOLPH3, BAK1, CYB5B, MYO18A, ACSL3, GK2, FKBP4, FKBP5, FKBP6, FKBP7, FKBP2, FKBP3, FKBP8, FKBP9, FKBPL, UPK2, SYT9, UNC50, PAM, RHBDD2, B4GALNT2, RFNG, TRAPPC3, PRPH,
ANKS4B, KRTCAP2, SARM1, CDHR1, SYNE3, EXTL1, EXTL2, CUX1, CUX2, SYCN, ROM1, ARMCX3, PORCN, REEP1, REEP2, REEP6, DUOXA1, DUOXA2, MFNG, SYS1, TOMM6, INPP5E, SEC16A, SEC16B, FXYD3,
ST8SIA5, ST8SIA1, NUMA1, TSPEAR, POFUT4, POFUT3, ASS1, RAC1, RNF133, SBF2, ACTR3, STX5, GNPTG, SMO, CANT1, SLC3A1, B3GALT1, LFNG, FMN2, WASF1, SSTR3, TRIQK, SYNJ2BP, TOMM20L, SOX10,
GOLGA5, EDA, POMK, JAGN1, MTMR2, PRKCI, PHLPP2, RPH3AL, LMF1, SNCA, COP1, RRBP1, NUCB2, SLC35A4, SLC35A5, CNGA1, CNGA3, RNF180, ATP6V1G3, ATP6V1G2, SCAMP3, ASPNAT, CNP, ST6GALNAC5, BET1L
